LYSMD2 (Homo sapiens): relations recorded in MSigDB transcription factor motif sets

LYSMD2 has its expression controlled by ESR1; HNF1A; IRF1; IRF8; JUN; LHX3; MYOD1; NFE2L2; NR3C1; TCF3; VSX1.